alcoholic hepatitis
Danio rerio, Alliance of Genome Resources disease annotations

INFLAMMATION of the LIVER due to ALCOHOL ABUSE. It is characterized by NECROSIS of HEPATOCYTES, infiltration by NEUTROPHILS, and deposit of MALLORY BODIES. Depending on its severity, the inflammatory lesion may be reversible or progress to LIVER CIRRHOSIS.

Identifier: DOID:12351
Synonyms: acute alcoholic hepatitis; acute alcoholic liver disease; chronic alcoholic hepatitis
Parent terms: is a alcohol-associated liver disease; is a hepatitis
Evidence codes: IEA electronic annotation

Associated genes (85):
- nr0b2b (nuclear receptor subfamily 0, group B, member 2b): marker via orthology, IEA based on Nr0b2 (Rno)
- ahr1a (aryl hydrocarbon receptor 1a): marker via orthology, IEA based on AHR (Hsa)
- si:dkey-11n14.1 (si:dkey-11n14.1): marker via orthology, IEA based on Nlrp3 (Rno)
- si:dkey-71l4.3 (si:dkey-71l4.3): marker via orthology, IEA based on Nlrp3 (Rno)
- si:ch211-207e19.2 (si:ch211-207e19.2): marker via orthology, IEA based on Nlrp3 (Rno)
- si:ch211-149a19.3 (si:ch211-149a19.3): marker via orthology, IEA based on Nlrp3 (Rno)
- si:ch73-236c18.5 (si:ch73-236c18.5): marker via orthology, IEA based on Nlrp3 (Rno)
- si:ch211-196h24.1 (si:ch211-196h24.1): marker via orthology, IEA based on Nlrp3 (Rno)
- si:dkey-222h21.8 (si:dkey-222h21.8): marker via orthology, IEA based on Nlrp3 (Rno)
- agt (angiotensinogen): marker via orthology, IEA based on AGT (Hsa)
- nlrc8 (NLR family CARD domain containing 8): marker via orthology, IEA based on Nlrp3 (Rno)
- si:ch73-286h23.3 (si:ch73-286h23.3): marker via orthology, IEA based on Nlrp3 (Rno)
- ccl38.1 (chemokine (C-C motif) ligand 38, duplicate 1): marker via orthology, IEA based on CCL2 (Hsa)
- si:dkey-71l4.4 (si:dkey-71l4.4): marker via orthology, IEA based on Nlrp3 (Rno)
- si:dkey-82i20.1 (si:dkey-82i20.1): marker via orthology, IEA based on Nlrp3 (Rno)
- col1a1a (collagen, type I, alpha 1a): marker via orthology, IEA based on COL1A1 (Hsa)
- col1a1b (collagen, type I, alpha 1b): marker via orthology, IEA based on COL1A1 (Hsa)
- nlrc7 (NLR family CARD domain containing 7): marker via orthology, IEA based on Nlrp3 (Rno)
- si:ch211-114l13.1 (si:ch211-114l13.1): marker via orthology, IEA based on Nlrp3 (Rno)
- si:ch73-24k9.2 (si:ch73-24k9.2): marker via orthology, IEA based on Nlrp3 (Rno)
- icam3 (intercellular adhesion molecule 3): marker via orthology, IEA based on ICAM1 (Hsa)
- si:ch73-50f9.4 (si:ch73-50f9.4): marker via orthology, IEA based on Nlrp3 (Rno)
- si:dkeyp-100h4.1 (si:dkeyp-100h4.1): marker via orthology, IEA based on Nlrp3 (Rno)
- si:dkeyp-15a6.2 (si:dkeyp-15a6.2): marker via orthology, IEA based on Nlrp3 (Rno)
- fas (Fas cell surface death receptor): marker via orthology, IEA based on Fas (Rno)
- appb (amyloid beta precursor protein b): marker via orthology, IEA based on App (Rno)
- si:dkey-222h21.4 (si:dkey-222h21.4): marker via orthology, IEA based on Nlrp3 (Rno)
- nlrp3l2 (NLR family pyrin domain containing 3-like 2): marker via orthology, IEA based on Nlrp3 (Rno)
- si:dkey-23k10.2 (si:dkey-23k10.2): marker via orthology, IEA based on Nlrp3 (Rno)
- si:ch211-196h16.5 (si:ch211-196h16.5): marker via orthology, IEA based on Nlrp3 (Rno)
- lrp1ab (low density lipoprotein receptor-related protein 1Ab): marker via orthology, IEA based on Lrp1 (Rno)
- nlrp12l (NLR family pyrin domain containing 12-like): marker via orthology, IEA based on Nlrp3 (Rno)
- nqo1 (NAD(P)H dehydrogenase, quinone 1): marker via orthology, IEA based on NQO1 (Hsa)
- si:dkey-222h21.5 (si:dkey-222h21.5): marker via orthology, IEA based on Nlrp3 (Rno)
- slc10a1 (solute carrier family 10 member 1): marker via orthology, IEA based on Slc10a1 (Rno)
- nlrc9 (NLR family CARD domain containing 9): marker via orthology, IEA based on Nlrp3 (Rno)
- si:dkey-257e4.2 (si:dkey-257e4.2): marker via orthology, IEA based on Nlrp3 (Rno)
- ahr1b (aryl hydrocarbon receptor 1b): marker via orthology, IEA based on AHR (Hsa)
- tnfa (tumor necrosis factor a (TNF superfamily, member 2)): marker via orthology, IEA based on Tnf (Rno)
- si:ch73-236c18.7 (si:ch73-236c18.7): marker via orthology, IEA based on Nlrp3 (Rno)
- si:ch211-278p9.2 (si:ch211-278p9.2): marker via orthology, IEA based on Nlrp3 (Rno)
- ccl35.1 (chemokine (C-C motif) ligand 35, duplicate 1): marker via orthology, IEA based on CCL3 (Hsa); IEA based on Ccl5 (Rno)
- abcb11b (ATP binding cassette subfamily B member 11b): marker via orthology, IEA based on Abcb11 (Rno)
- nfkbiab (nuclear factor of kappa light polypeptide gene enhancer in B-cells inhibitor, alpha b): marker via orthology, IEA based on Nfkbia (Rno)
- si:ch73-168d20.1 (si:ch73-168d20.1): marker via orthology, IEA based on Nlrp3 (Rno)
- nr1h4 (nuclear receptor subfamily 1, group H, member 4): marker via orthology, IEA based on Nr1h4 (Rno)
- si:ch211-187g4.1 (si:ch211-187g4.1): marker via orthology, IEA based on Nlrp3 (Rno)
- ccl38.6 (chemokine (C-C motif) ligand 38, duplicate 6): marker via orthology, IEA based on CCL2 (Hsa)
- si:ch211-213a13.5 (si:ch211-213a13.5): marker via orthology, IEA based on Nlrp3 (Rno)
- si:dkey-29j8.1 (si:dkey-29j8.1): marker via orthology, IEA based on Nlrp3 (Rno)
- il6 (interleukin 6 (interferon, beta 2)): marker via orthology, IEA based on Il6 (Rno)
- si:dkey-230i18.2 (si:dkey-230i18.2): marker via orthology, IEA based on Nlrp3 (Rno)
- si:dkey-26m3.3 (si:dkey-26m3.3): marker via orthology, IEA based on Nlrp3 (Rno)
- srebf1 (sterol regulatory element binding transcription factor 1): marker via orthology, IEA based on Srebf1 (Rno)
- si:ch211-133h13.1 (si:ch211-133h13.1): marker via orthology, IEA based on Nlrp3 (Rno)
- si:ch211-197e7.1 (si:ch211-197e7.1): marker via orthology, IEA based on Nlrp3 (Rno)
- si:dkey-165o8.1 (si:dkey-165o8.1): marker via orthology, IEA based on Nlrp3 (Rno)
- pparab (peroxisome proliferator-activated receptor alpha b): marker via orthology, IEA based on Ppara (Rno)
- cpt1aa (carnitine palmitoyltransferase 1Aa (liver)): marker via orthology, IEA based on Cpt1a (Rno)
- rnh1 (ribonuclease/angiogenin inhibitor 1): marker via orthology, IEA based on Nlrp3 (Rno)
- pparaa (peroxisome proliferator-activated receptor alpha a): marker via orthology, IEA based on Ppara (Rno)
- sele (selectin E): marker via orthology, IEA based on SELL (Hsa), Sell (Rno)
- si:dkey-7i4.1 (si:dkey-7i4.1): marker via orthology, IEA based on Nlrp3 (Rno)
- ddr1 (discoidin domain receptor tyrosine kinase 1): marker via orthology, IEA based on DDR1 (Hsa)
- si:ch211-232d10.1 (si:ch211-232d10.1): marker via orthology, IEA based on Nlrp3 (Rno)
- si:dkey-121n8.5 (si:dkey-121n8.5): marker via orthology, IEA based on Nlrp3 (Rno)
- si:ch211-76m11.3 (si:ch211-76m11.3): marker via orthology, IEA based on Nlrp3 (Rno)
- appa (amyloid beta precursor protein a): marker via orthology, IEA based on App (Rno)
- si:ch73-236c18.2 (si:ch73-236c18.2): marker via orthology, IEA based on Nlrp3 (Rno)
- tlr4ba (toll-like receptor 4b, duplicate a): marker via orthology, IEA based on Tlr4 (Rno)
- si:dkey-178j11.5 (si:dkey-178j11.5): marker via orthology, IEA based on Nlrp3 (Rno)
- akt1 (AKT serine/threonine kinase 1): marker via orthology, IEA based on AKT1 (Hsa)
- lrp1aa (low density lipoprotein receptor-related protein 1Aa): marker via orthology, IEA based on Lrp1 (Rno)
- si:dkeyp-77c4.1 (si:dkeyp-77c4.1): marker via orthology, IEA based on Nlrp3 (Rno)
- si:ch211-15j1.1 (si:ch211-15j1.1): marker via orthology, IEA based on Nlrp3 (Rno)
- ccl35.2 (chemokine (C-C motif) ligand 35, duplicate 2): marker via orthology, IEA based on CCL3 (Hsa); IEA based on Ccl5 (Rno)
- si:ch211-181d7.1 (si:ch211-181d7.1): marker via orthology, IEA based on Nlrp3 (Rno)
- nlrc11 (NLR family, CARD domain containing 11): marker via orthology, IEA based on Nlrp3 (Rno)
- si:dkey-165e24.1 (si:dkey-165e24.1): marker via orthology, IEA based on Nlrp3 (Rno)
- si:ch211-226o13.1 (si:ch211-226o13.1): marker via orthology, IEA based on Nlrp3 (Rno)
- vwf (von Willebrand factor): marker via orthology, IEA based on VWF (Hsa) | implicated via orthology, IEA based on VWF (Hsa)
- si:dkey-222h21.3 (si:dkey-222h21.3): marker via orthology, IEA based on Nlrp3 (Rno)
- si:dkey-121n8.7 (si:dkey-121n8.7): marker via orthology, IEA based on Nlrp3 (Rno)
- nlrp3 (NLR family pyrin domain containing 3): marker via orthology, IEA based on Nlrp3 (Rno)
- si:ch211-181d7.2 (si:ch211-181d7.2): marker via orthology, IEA based on Nlrp3 (Rno)
